microRNA set: nucleoside diphosphate catabolic process (GO:0009134)
Species: Homo sapiens
Database: miEAA, GO Annotations indirect mature

microRNAs (133):
- hsa-let-7b-5p
- hsa-miR-103a-3p
- hsa-miR-107
- hsa-miR-122-5p
- hsa-miR-1237-5p
- hsa-miR-1285-3p
- hsa-miR-130b-5p
- hsa-miR-142-3p
- hsa-miR-146a-5p
- hsa-miR-146b-5p
- hsa-miR-155-5p
- hsa-miR-15a-5p
- hsa-miR-15b-5p
- hsa-miR-16-5p
- hsa-miR-192-5p
- hsa-miR-195-5p
- hsa-miR-214-3p
- hsa-miR-223-5p
- hsa-miR-25-5p
- hsa-miR-297
- hsa-miR-29a-3p
- hsa-miR-29b-3p
- hsa-miR-29c-3p
- hsa-miR-30a-3p
- hsa-miR-30a-5p
- hsa-miR-30b-5p
- hsa-miR-30c-5p
- hsa-miR-30d-3p
- hsa-miR-30d-5p
- hsa-miR-30e-3p
- hsa-miR-30e-5p
- hsa-miR-3160-3p
- hsa-miR-3180
- hsa-miR-3180-3p
- hsa-miR-3187-5p
- hsa-miR-3190-3p
- hsa-miR-3196
- hsa-miR-329-5p
- hsa-miR-331-3p
- hsa-miR-335-3p
- hsa-miR-335-5p
- hsa-miR-346
- hsa-miR-361-5p
- hsa-miR-3617-3p
- hsa-miR-3619-5p
- hsa-miR-365a-5p
- hsa-miR-374a-3p
- hsa-miR-377-5p
- hsa-miR-3924
- hsa-miR-3929
- hsa-miR-424-3p
- hsa-miR-424-5p
- hsa-miR-4251
- hsa-miR-4267
- hsa-miR-4291
- hsa-miR-4433a-3p
- hsa-miR-4478
- hsa-miR-4487
- hsa-miR-4488
- hsa-miR-4491
- hsa-miR-455-3p
- hsa-miR-4657
- hsa-miR-4694-3p
- hsa-miR-4695-5p
- hsa-miR-4697-5p
- hsa-miR-4753-3p
- hsa-miR-4768-3p
- hsa-miR-4768-5p
- hsa-miR-4793-3p
- hsa-miR-485-5p
- hsa-miR-490-3p
- hsa-miR-497-5p
- hsa-miR-504-3p
- hsa-miR-508-5p
- hsa-miR-511-5p
- hsa-miR-5189-5p
- hsa-miR-541-3p
- hsa-miR-548ad-3p
- hsa-miR-558
- hsa-miR-567
- hsa-miR-5682
- hsa-miR-589-5p
- hsa-miR-6079
- hsa-miR-6086
- hsa-miR-612
- hsa-miR-615-3p
- hsa-miR-624-5p
- hsa-miR-633
- hsa-miR-637
- hsa-miR-6499-3p
- hsa-miR-6503-3p
- hsa-miR-6512-3p
- hsa-miR-6514-5p
- hsa-miR-6515-3p
- hsa-miR-6516-5p
- hsa-miR-654-3p
- hsa-miR-654-5p
- hsa-miR-658
- hsa-miR-661
- hsa-miR-665
- hsa-miR-671-5p
- hsa-miR-6720-5p
- hsa-miR-6769a-5p
- hsa-miR-6769b-5p
- hsa-miR-6804-3p
- hsa-miR-6809-3p
- hsa-miR-6816-5p
- hsa-miR-6817-3p
- hsa-miR-6828-5p
- hsa-miR-6830-3p
- hsa-miR-6833-3p
- hsa-miR-6833-5p
- hsa-miR-6838-5p
- hsa-miR-6846-5p
- hsa-miR-6848-5p
- hsa-miR-6849-3p
- hsa-miR-6852-5p
- hsa-miR-6860
- hsa-miR-6871-3p
- hsa-miR-6873-3p
- hsa-miR-6884-5p
- hsa-miR-7-5p
- hsa-miR-7110-3p
- hsa-miR-7153-5p
- hsa-miR-761
- hsa-miR-766-3p
- hsa-miR-7703
- hsa-miR-7851-3p
- hsa-miR-7977
- hsa-miR-891b
- hsa-miR-922
- hsa-miR-92a-2-5p
- hsa-miR-939-3p
